muscle dystrophy
Caenorhabditis elegans, WormBase phenotype annotations

Progressive degeneration of muscle.

Identifier: WBPhenotype:0000548
Parent terms: is a muscle system physiology variant
Child terms with annotated genes: head muscle dystrophy (1); body muscle dystrophy (20)

Genes whose perturbation gives this phenotype (2):
- dys-1 (Dystrophin;Dystrophin-1): (allele) WBPaper00046657
- egl-19 (Voltage-dependent L-type calcium channel subunit alpha): (RNAi) WBPaper00004950

Further genes annotated to more specific terms (21):
axl-1, bar-1, cst-1, cst-2, cwn-2, dsh-1, dsh-2, egl-20, gdi-1, kin-19, lin-17, lin-18, lit-1, mom-1, mtm-3, pat-11, pat-12, pop-1, pry-1, unc-23, W10C8.17
